Organism: Homo sapiens
Source: KEA3, PIPs library
Content: binding partners predicted by PIPs

Interacting proteins (40):
- BTK (Bruton tyrosine kinase)
- CASP3 (caspase 3)
- CCNB1 (cyclin B1)
- CDK2 (cyclin dependent kinase 2)
- CRKL (CRK like proto-oncogene, adaptor protein)
- CSF1R (colony stimulating factor 1 receptor)
- CSK (C-terminal Src kinase)
- CTPS1 (CTP synthase 1)
- DRG1 (developmentally regulated GTP binding protein 1)
- EGFR (epidermal growth factor receptor)
- ERBB2 (erb-b2 receptor tyrosine kinase 2)
- F2 (coagulation factor II, thrombin)
- F5 (coagulation factor V)
- F9 (coagulation factor IX)
- FLT1 (fms related receptor tyrosine kinase 1)
- FYN (FYN proto-oncogene, Src family tyrosine kinase)
- GRAP (GRB2 related adaptor protein)
- HCK (HCK proto-oncogene, Src family tyrosine kinase)
- ICAM3 (intercellular adhesion molecule 3)
- JAK2 (Janus kinase 2)
- KIT (KIT proto-oncogene, receptor tyrosine kinase)
- LCP2 (lymphocyte cytosolic protein 2)
- MSN (moesin)
- NCK1 (NCK adaptor protein 1)
- PDGFRB (platelet derived growth factor receptor beta)
- PDPK1 (3-phosphoinositide dependent protein kinase 1)
- PRKCE (protein kinase C epsilon)
- PSEN1 (presenilin 1)
- PTK2B (protein tyrosine kinase 2 beta)
- RHOB (ras homolog family member B)
- RHOC (ras homolog family member C)
- SH2D1A (SH2 domain containing 1A)
- SH2D2A (SH2 domain containing 2A)
- SH3BP2 (SH3 domain binding protein 2)
- SH3KBP1 (SH3 domain containing kinase binding protein 1)
- SYK (spleen associated tyrosine kinase)
- TYK2 (tyrosine kinase 2)
- WAS (WASP actin nucleation promoting factor)
- WASL (WASP like actin nucleation promoting factor)
- ZAP70 (zeta chain of T cell receptor associated protein kinase 70)

Kinase: PRKCQ (protein kinase C theta)
